GO term: NAD-dependent protein depalmitoylase activity
Species: Gallus gallus
Database: Gene Ontology annotations
Description: Catalysis of the reaction: N6-octadecanoyl-L-lysyl-[protein] + NAD+ + H2O = octadecanoyl-ADP-D-ribose + L-lysyl-[protein] + nicotinamide.
Identifier: GO:0140774
Parent terms: is a acyltransferase activity, transferring groups other than amino-acyl groups
Aspect: molecular function
Evidence codes: IEA electronic annotation

Genes annotated directly (1):
- SIRT2 (sirtuin 2): enables, IEA
